# oocyte

Organism: Homo sapiens
Source: TISSUES (Jensen lab), knowledge channel; confidence from 1 to 5
Aspect: BrendaTissueOBO

The immature reproductive cell prior to fertilization; it is derived from an oogonium, and is called a primary oocyte prior to completion of the first maturation division, and a secondary oocyte between the first and second maturation division.

Genes annotated directly (3):
- HOXD1 (homeobox D1): confidence 4, UniProtKB-RC
- UBE2D2 (ubiquitin conjugating enzyme E2 D2): confidence 4, UniProtKB-RC
- UBE2I (ubiquitin conjugating enzyme E2 I): confidence 4, UniProtKB-RC

Identifier: BTO:0000964
Parent terms: is a germ cell
